Intracranial aneurysm
Homo sapiens, miEAA, MNDR precursor

microRNAs (522):
hsa-let-7a-1, hsa-let-7a-2, hsa-let-7a-3, hsa-let-7b, hsa-let-7c, hsa-let-7d, hsa-let-7e, hsa-let-7f-1, hsa-let-7f-2, hsa-let-7g, hsa-let-7i, hsa-mir-1-1, hsa-mir-1-2, hsa-mir-100, hsa-mir-101-1, hsa-mir-101-2, hsa-mir-103a-1, hsa-mir-103a-2, hsa-mir-103b-1, hsa-mir-103b-2, hsa-mir-105-1, hsa-mir-105-2, hsa-mir-106a, hsa-mir-106b, hsa-mir-10a,
hsa-mir-10b, hsa-mir-1179, hsa-mir-1180, hsa-mir-1207, hsa-mir-122, hsa-mir-1224, hsa-mir-1225, hsa-mir-1226, hsa-mir-1227, hsa-mir-1228, hsa-mir-1229, hsa-mir-1231, hsa-mir-1233-1, hsa-mir-1233-2, hsa-mir-1234, hsa-mir-1236, hsa-mir-1238, hsa-mir-124-1, hsa-mir-124-2, hsa-mir-124-3, hsa-mir-1245a, hsa-mir-1245b, hsa-mir-1246, hsa-mir-1247, hsa-mir-1249,
hsa-mir-1256, hsa-mir-1258, hsa-mir-125a, hsa-mir-125b-1, hsa-mir-125b-2, hsa-mir-126, hsa-mir-1260a, hsa-mir-1266, hsa-mir-127, hsa-mir-1271, hsa-mir-1273c, hsa-mir-128-1, hsa-mir-128-2, hsa-mir-1285-1, hsa-mir-1285-2, hsa-mir-1286, hsa-mir-1287, hsa-mir-129-1, hsa-mir-129-2, hsa-mir-1290, hsa-mir-1293, hsa-mir-1296, hsa-mir-1297, hsa-mir-1301, hsa-mir-1302-1,
hsa-mir-1302-2, hsa-mir-1302-3, hsa-mir-1302-4, hsa-mir-1302-5, hsa-mir-1302-6, hsa-mir-1302-7, hsa-mir-1302-8, hsa-mir-1305, hsa-mir-1307, hsa-mir-130a, hsa-mir-130b, hsa-mir-132, hsa-mir-1322, hsa-mir-133a-1, hsa-mir-133a-2, hsa-mir-133b, hsa-mir-134, hsa-mir-135a-1, hsa-mir-135a-2, hsa-mir-135b, hsa-mir-136, hsa-mir-138-1, hsa-mir-138-2, hsa-mir-139, hsa-mir-140,
hsa-mir-141, hsa-mir-142, hsa-mir-143, hsa-mir-144, hsa-mir-145, hsa-mir-146a, hsa-mir-146b, hsa-mir-147a, hsa-mir-147b, hsa-mir-148a, hsa-mir-148b, hsa-mir-149, hsa-mir-150, hsa-mir-151a, hsa-mir-151b, hsa-mir-152, hsa-mir-153-1, hsa-mir-153-2, hsa-mir-154, hsa-mir-155, hsa-mir-15a, hsa-mir-15b, hsa-mir-16-1, hsa-mir-16-2, hsa-mir-17,
hsa-mir-181a-1, hsa-mir-181a-2, hsa-mir-181b-1, hsa-mir-181b-2, hsa-mir-181c, hsa-mir-181d, hsa-mir-182, hsa-mir-1827, hsa-mir-183, hsa-mir-185, hsa-mir-186, hsa-mir-187, hsa-mir-188, hsa-mir-18a, hsa-mir-18b, hsa-mir-1909, hsa-mir-190a, hsa-mir-190b, hsa-mir-191, hsa-mir-1914, hsa-mir-1915, hsa-mir-192, hsa-mir-193a, hsa-mir-193b, hsa-mir-194-1,
hsa-mir-194-2, hsa-mir-195, hsa-mir-196a-1, hsa-mir-196a-2, hsa-mir-196b, hsa-mir-197, hsa-mir-199a-1, hsa-mir-199a-2, hsa-mir-199b, hsa-mir-19a, hsa-mir-19b-1, hsa-mir-19b-2, hsa-mir-200a, hsa-mir-200b, hsa-mir-200c, hsa-mir-202, hsa-mir-204, hsa-mir-205, hsa-mir-208a, hsa-mir-208b, hsa-mir-20a, hsa-mir-20b, hsa-mir-21, hsa-mir-210, hsa-mir-211,
hsa-mir-2110, hsa-mir-212, hsa-mir-214, hsa-mir-215, hsa-mir-216a, hsa-mir-216b, hsa-mir-217, hsa-mir-218-1, hsa-mir-218-2, hsa-mir-22, hsa-mir-221, hsa-mir-222, hsa-mir-223, hsa-mir-224, hsa-mir-2276, hsa-mir-2355, hsa-mir-23a, hsa-mir-23b, hsa-mir-24-1, hsa-mir-24-2, hsa-mir-25, hsa-mir-26a-1, hsa-mir-26a-2, hsa-mir-26b, hsa-mir-27a,
hsa-mir-27b, hsa-mir-28, hsa-mir-296, hsa-mir-297, hsa-mir-299, hsa-mir-29a, hsa-mir-29b-1, hsa-mir-29b-2, hsa-mir-29c, hsa-mir-300, hsa-mir-301a, hsa-mir-301b, hsa-mir-302a, hsa-mir-302b, hsa-mir-302c, hsa-mir-302d, hsa-mir-302e, hsa-mir-302f, hsa-mir-30a, hsa-mir-30b, hsa-mir-30c-1, hsa-mir-30c-2, hsa-mir-30d, hsa-mir-30e, hsa-mir-31,
hsa-mir-3130-1, hsa-mir-3130-2, hsa-mir-3148, hsa-mir-3151, hsa-mir-3162, hsa-mir-3163, hsa-mir-3179-1, hsa-mir-3179-2, hsa-mir-3179-3, hsa-mir-3186, hsa-mir-3196, hsa-mir-32, hsa-mir-320b-1, hsa-mir-320b-2, hsa-mir-320c-1, hsa-mir-320c-2, hsa-mir-320d-1, hsa-mir-320d-2, hsa-mir-323a, hsa-mir-323b, hsa-mir-324, hsa-mir-325, hsa-mir-326, hsa-mir-328, hsa-mir-329-1,
hsa-mir-329-2, hsa-mir-330, hsa-mir-331, hsa-mir-335, hsa-mir-337, hsa-mir-338, hsa-mir-339, hsa-mir-33a, hsa-mir-33b, hsa-mir-340, hsa-mir-342, hsa-mir-345, hsa-mir-346, hsa-mir-34a, hsa-mir-34b, hsa-mir-34c, hsa-mir-361, hsa-mir-362, hsa-mir-363, hsa-mir-365a, hsa-mir-365b, hsa-mir-3663, hsa-mir-367, hsa-mir-3679, hsa-mir-369,
hsa-mir-370, hsa-mir-371a, hsa-mir-372, hsa-mir-373, hsa-mir-374a, hsa-mir-374b, hsa-mir-375, hsa-mir-376a-1, hsa-mir-376a-2, hsa-mir-376b, hsa-mir-376c, hsa-mir-377, hsa-mir-378a, hsa-mir-378b, hsa-mir-378c, hsa-mir-378d-1, hsa-mir-378d-2, hsa-mir-378e, hsa-mir-378f, hsa-mir-378g, hsa-mir-378h, hsa-mir-378i, hsa-mir-379, hsa-mir-381, hsa-mir-382,
hsa-mir-383, hsa-mir-384, hsa-mir-3940, hsa-mir-409, hsa-mir-410, hsa-mir-411, hsa-mir-421, hsa-mir-423, hsa-mir-424, hsa-mir-425, hsa-mir-4257, hsa-mir-429, hsa-mir-431, hsa-mir-432, hsa-mir-433, hsa-mir-448, hsa-mir-449a, hsa-mir-449b, hsa-mir-449c, hsa-mir-450a-1, hsa-mir-450a-2, hsa-mir-450b, hsa-mir-451a, hsa-mir-451b, hsa-mir-452,
hsa-mir-454, hsa-mir-455, hsa-mir-483, hsa-mir-485, hsa-mir-487a, hsa-mir-487b, hsa-mir-488, hsa-mir-489, hsa-mir-490, hsa-mir-491, hsa-mir-492, hsa-mir-493, hsa-mir-494, hsa-mir-495, hsa-mir-497, hsa-mir-498, hsa-mir-499a, hsa-mir-499b, hsa-mir-500a, hsa-mir-500b, hsa-mir-501, hsa-mir-502, hsa-mir-503, hsa-mir-504, hsa-mir-505,
hsa-mir-506, hsa-mir-507, hsa-mir-508, hsa-mir-509-1, hsa-mir-509-2, hsa-mir-509-3, hsa-mir-510, hsa-mir-511, hsa-mir-512-1, hsa-mir-512-2, hsa-mir-513a-1, hsa-mir-513a-2, hsa-mir-513b, hsa-mir-513c, hsa-mir-514a-1, hsa-mir-514a-2, hsa-mir-514a-3, hsa-mir-515-1, hsa-mir-515-2, hsa-mir-516a-1, hsa-mir-516a-2, hsa-mir-516b-1, hsa-mir-516b-2, hsa-mir-517a, hsa-mir-517c,
hsa-mir-518a-1, hsa-mir-518a-2, hsa-mir-518b, hsa-mir-518c, hsa-mir-518e, hsa-mir-518f, hsa-mir-519a-1, hsa-mir-519a-2, hsa-mir-519b, hsa-mir-519c, hsa-mir-519d, hsa-mir-519e, hsa-mir-520a, hsa-mir-520b, hsa-mir-520c, hsa-mir-520d, hsa-mir-520e, hsa-mir-520f, hsa-mir-520g, hsa-mir-520h, hsa-mir-521-1, hsa-mir-521-2, hsa-mir-522, hsa-mir-523, hsa-mir-524,
hsa-mir-525, hsa-mir-526a-1, hsa-mir-526a-2, hsa-mir-526b, hsa-mir-527, hsa-mir-532, hsa-mir-539, hsa-mir-542, hsa-mir-544a, hsa-mir-544b, hsa-mir-545, hsa-mir-548a-1, hsa-mir-548a-2, hsa-mir-548a-3, hsa-mir-548b, hsa-mir-548c, hsa-mir-548d-1, hsa-mir-548d-2, hsa-mir-550a-1, hsa-mir-550a-2, hsa-mir-550a-3, hsa-mir-550b-1, hsa-mir-550b-2, hsa-mir-551a, hsa-mir-552,
hsa-mir-561, hsa-mir-564, hsa-mir-567, hsa-mir-569, hsa-mir-570, hsa-mir-571, hsa-mir-574, hsa-mir-577, hsa-mir-582, hsa-mir-584, hsa-mir-589, hsa-mir-590, hsa-mir-591, hsa-mir-592, hsa-mir-593, hsa-mir-595, hsa-mir-596, hsa-mir-598, hsa-mir-599, hsa-mir-600, hsa-mir-602, hsa-mir-603, hsa-mir-605, hsa-mir-608, hsa-mir-610,
hsa-mir-611, hsa-mir-612, hsa-mir-614, hsa-mir-615, hsa-mir-616, hsa-mir-619, hsa-mir-621, hsa-mir-622, hsa-mir-624, hsa-mir-625, hsa-mir-627, hsa-mir-628, hsa-mir-629, hsa-mir-632, hsa-mir-633, hsa-mir-635, hsa-mir-636, hsa-mir-637, hsa-mir-640, hsa-mir-641, hsa-mir-642a, hsa-mir-642b, hsa-mir-646, hsa-mir-647, hsa-mir-650,
hsa-mir-652, hsa-mir-654, hsa-mir-655, hsa-mir-657, hsa-mir-659, hsa-mir-660, hsa-mir-661, hsa-mir-662, hsa-mir-663a, hsa-mir-668, hsa-mir-671, hsa-mir-675, hsa-mir-7-1, hsa-mir-7-2, hsa-mir-7-3, hsa-mir-708, hsa-mir-744, hsa-mir-758, hsa-mir-766, hsa-mir-767, hsa-mir-769, hsa-mir-770, hsa-mir-873, hsa-mir-874, hsa-mir-885,
hsa-mir-9-1, hsa-mir-9-2, hsa-mir-9-3, hsa-mir-922, hsa-mir-92a-1, hsa-mir-92a-2, hsa-mir-92b, hsa-mir-93, hsa-mir-933, hsa-mir-935, hsa-mir-938, hsa-mir-939, hsa-mir-941-1, hsa-mir-941-3, hsa-mir-941-4, hsa-mir-942, hsa-mir-944, hsa-mir-95, hsa-mir-96, hsa-mir-98, hsa-mir-99a, hsa-mir-99b
